Organism: Sus scrofa
Source: miEAA, miRBase Chromosomes mature

microRNAs (2):
ssc-miR-151-5p ssc-miR-151-3p

microRNA set: Chromosome UScaf1855
